Organism: Drosophila melanogaster
Source: Alliance of Genome Resources curated wild-type expression

Genes expressed here (34):
- bw (brown): (embryonic stage 13, RNA in situ); (embryonic stage 16, RNA in situ); 2 more
- Irc (Immune-regulated catalase): (embryonic stage 13, RNA in situ); (embryonic stage 15, RNA in situ); 2 more
- CG13795 (uncharacterized protein): (embryonic stage 14, RNA in situ); (embryonic stage 13, RNA in situ); 2 more
- Shrm (Shroom): (embryonic stage 15, RNA in situ); (embryonic stage 16, RNA in situ); 2 more
- hid (head involution defective): (embryonic stage 15, RNA in situ); (embryonic stage 13, RNA in situ); 2 more
- CG31145 (uncharacterized protein): (embryonic stage 16, RNA in situ); (embryonic stage 15, RNA in situ); 2 more
- Gale (UDP-galactose 4'-epimerase): (embryonic stage 15, RNA in situ); (embryonic stage 13, RNA in situ); 2 more
- mlt (mulet): (embryonic stage 15, RNA in situ); (embryonic stage 14, RNA in situ); 2 more
- Sply (Sphingosine-1-phosphate lyase): (embryonic stage 15, RNA in situ); (embryonic stage 14, RNA in situ); 2 more
- RhoBTB (Rho-related BTB domain containing): (embryonic stage 14, RNA in situ); (embryonic stage 15, RNA in situ); 2 more
- orion (orion): (embryonic stage 13, RNA in situ); (embryonic stage 14, RNA in situ); 2 more
- Esp (Epidermal stripes and patches): (embryonic stage 14, RNA in situ); (embryonic stage 13, RNA in situ); 2 more
- CG3164 (uncharacterized protein): (embryonic stage 13, RNA in situ); (embryonic stage 14, RNA in situ); 2 more
- atos (atossa): (embryonic stage 13, RNA in situ); (embryonic stage 15, RNA in situ); 2 more
- Glut4EF (Glucose transporter 4 enhancer factor): (embryonic stage 13, RNA in situ); (embryonic stage 15, RNA in situ); 2 more
- BNIP3 (BNIP3): (embryonic stage 14, RNA in situ); (embryonic stage 13, RNA in situ); 2 more
- beat-IIIc (beaten path IIIc): (embryonic stage 15, RNA in situ); (embryonic stage 16, RNA in situ); 2 more
- CG7272 (uncharacterized protein): (embryonic stage 14, RNA in situ); (embryonic stage 13, RNA in situ); 2 more
- Gs1 (Glutamine synthetase 1): (embryonic stage 14, RNA in situ); (embryonic stage 15, RNA in situ); 2 more
- Spn27A (Serpin 27A): (embryonic stage 14, RNA in situ); (embryonic stage 16, RNA in situ); 2 more
- bnb (bangles and beads): (embryonic stage 16, RNA in situ); (embryonic stage 13, RNA in situ); 2 more
- mgl (Megalin): (embryonic stage 15, RNA in situ); (embryonic stage 13, RNA in situ); 2 more
- Eglp4 (Entomoglyceroporin 4): (embryonic stage 13, RNA in situ); (embryonic stage 15, RNA in situ); 2 more
- aay (astray): (embryonic stage 13, RNA in situ); (embryonic stage 14, RNA in situ); 2 more
- insc (inscuteable): (embryonic stage 14, RNA in situ); (embryonic stage 13, RNA in situ); 2 more
- CG42709 (uncharacterized protein): (embryonic stage 15, RNA in situ); (embryonic stage 14, RNA in situ); 2 more
- Acer (Angiotensin-converting enzyme-related): (embryonic stage 13, RNA in situ); (embryonic stage 16, RNA in situ); 2 more
- CtsL1 (Cathepsin L1): (embryonic stage 15, RNA in situ); (embryonic stage 14, RNA in situ); 2 more
- CG12011 (uncharacterized protein): (embryonic stage 15, RNA in situ); (embryonic stage 14, RNA in situ); 2 more
- CtsB (Cathepsin B): (embryonic stage 14, RNA in situ); (embryonic stage 13, RNA in situ); 2 more
- CG15117 (uncharacterized protein): (embryonic stage 13, RNA in situ); (embryonic stage 14, RNA in situ); 2 more
- Orcokinin (orcokinin): (embryonic stage 14, RNA in situ); (embryonic stage 13, RNA in situ); 2 more
- Thor (thor): (embryonic stage 14, RNA in situ); (embryonic stage 13, RNA in situ); 2 more
- CG6126 (uncharacterized protein): (embryonic stage 16, RNA in situ); (embryonic stage 15, RNA in situ); 2 more

Structure: apoptotic amnioserosa
Amnioserosa following dorsal closure (Reed et al., 2004). It initially invaginates to form a tube with its perimeter cells aligning on the dorsal side of the tube, beneath the dorsal midline of the embryo (Reed et al., 2004). Individual cells dissociate from the tube and are engulfed by hemocytes, dying by anoikis (Reed et al., 2004).
Identifier: FBbt:00005556
Parent terms: is a extraembryonic structure; is a dorsal ectoderm derivative; part of dorsal closure embryo
